Organism: Danio rerio
Source: Alliance of Genome Resources disease annotations
Evidence codes: IEA electronic annotation

Associated genes (1):
- col11a2 (collagen, type XI, alpha 2): implicated via orthology, IEA based on COL11A2 (Hsa)

Disease: otospondylomegaepiphyseal dysplasia, autosomal dominant
An osteochondrodysplasia that is characterized by by autosomal dominant inheritance of mutations in the COL11A2 gene.
Identifier: DOID:0080677
Synonyms: heterozygous OSMED; heterozygous otospondylomegaepiphyseal dysplasia; OSMEDA; Pierre Robin syndrome with fetal chondrodysplasia; Stickler syndrome nonocular type; Stickler syndrome, type 3
Parent terms: is a autosomal dominant disease; is a Stickler syndrome; is a Weissenbacher-Zweymuller syndrome
